# organelle membrane contact site

Organism: Mus musculus
Source: Gene Ontology annotations
Aspect: cellular component
Evidence codes: IBA biological aspect of ancestor; IDA direct assay; IEA electronic annotation; ISO sequence orthology; ISS sequence or structural similarity

A zone of apposition between the membranes of an organelle with another membrane, either another membrane of the same organelle, a membrane of another organelle, or the plasma membrane. Membrane contact sites (MCSs) are structured by bridging complexes. They are specialized for communication, including the efficient traffic of small molecules such as Ca2+ ions and lipids, as well as enzyme-substrate interactions.

Genes annotated directly (11):
- Esyt3 (extended synaptotagmin-like protein 3): located in, IEA; ISO
- Atg2a (autophagy related 2A): is active in, ISS; IEA; ISO
- Gramd1a (GRAM domain containing 1A): located in, ISS; IEA; ISO
- Esyt2 (extended synaptotagmin-like protein 2): located in, ISS; ISO
- Clstn3 (calsyntenin 3): is active in, IDA PMID:36477540
- Stard3nl (STARD3 N-terminal like): located in, ISS; IEA; ISO
- Gramd2a (GRAM domain containing 2A): is active in, IBA | located in, ISS; IEA; ISO
- Stard3 (StAR related lipid transfer domain containing 3): located in, ISS; IEA; ISO
- Mospd2 (motile sperm domain containing 2): located in, ISS; ISO
- Osbpl1a (oxysterol binding protein-like 1A): located in, IEA; ISO
- Rmdn3 (regulator of microtubule dynamics 3): located in, IEA; ISO

Further genes annotated to more specific terms (59):
Acsl4 Ahcyl1 Atad3a Atg14 Atg16l1 Atg5 Bcap31 Bcl2l10 Bltp1 Bltp2 C2cd2l Canx Cert1 Ckmt1 Clcc1 Eif2ak3 Fate1 Gramd1b Gramd1c Iqsec1 Itpr1 Ltap1 Mboat7 Micos13 Micu1
Osbp Osbpl10 Osbpl11 Osbpl3 Osbpl5 Osbpl6 Osbpl8 Osbpl9 Pdzd8 Pik3r4 Pitpnm1 Pitpnm2 Pkd1 Psen1 Psen2 Rab32 Rab38 Sacm1l Saraf Selenon Serac1 Stimate Stx17 Tmcc1 Tmem41b
Tmx1 Tmx2 Tomm20 Tomm40 Vapa Vapb Vps13a Zfyve1 Zfyve27

Identifier: GO:0044232
Synonyms: MCS
Parent terms: is a cellular anatomical structure; part of organelle
Child terms with annotated genes: mitochondria-associated endoplasmic reticulum membrane contact site (29); mitochondrial crista junction (2); mitochondrial inner-outer membrane contact site (1); nucleus-vacuole junction (1); endoplasmic reticulum-vacuole membrane contact site (2); vacuole-isolation membrane contact site (1); endoplasmic reticulum-plasma membrane contact site (19); endoplasmic reticulum-trans-Golgi network membrane contact site (7); endoplasmic reticulum-endolysosomal membrane contact site (10)
